# spermatogenic failure

Organism: Saccharomyces cerevisiae S288C
Source: Alliance of Genome Resources disease annotations
Evidence codes: IEA electronic annotation

A male infertility characterized by disruption of the process of sperm development from diploid cells into mature haploid spermatozoa.

Associated genes (1):
- CST9 (SUMO ligase CST9): implicated via orthology, IEA based on narya (Dme)

Further genes annotated to more specific terms (18):
ACT1, ATG4, BDF1, BDF2, CDC10, CDC3, HAT2, IPL1, IRR1, MPH1, MSH4, MSH5, NPL3, PDA1, PLC1, RPL10, SPO22, TAF4

Identifier: DOID:0111910
Synonyms: SPGF
Parent terms: is a male infertility
Child terms with annotated genes: X-linked spermatogenic failure 9 (1); spermatogenic failure 2 (1); spermatogenic failure 3 (1); spermatogenic failure 17 (1); spermatogenic failure 10 (1); spermatogenic failure 13 (1); spermatogenic failure 5 (1); X-linked spermatogenic failure 2 (1); spermatogenic failure 70 (1); spermatogenic failure 74 (1); spermatogenic failure 86 (1); spermatogenic failure 99 (1); spermatogenic failure 101 (1); spermatogenic failure 28 (1); male infertility due to acephalic spermatozoa (2); spermatogenic failure 61 (1); spermatogenic failure 63 (1)
